Organism: Homo sapiens
Source: miEAA, miRWalk GO mature

microRNAs (80):
hsa-let-7b-5p hsa-let-7c-5p hsa-let-7e-5p hsa-miR-1-3p hsa-miR-101-3p hsa-miR-103a-3p hsa-miR-106b-5p hsa-miR-10a-5p hsa-miR-10b-5p hsa-miR-122-5p hsa-miR-1226-3p hsa-miR-124-3p hsa-miR-125b-5p hsa-miR-128-3p hsa-miR-1296-5p hsa-miR-130b-3p hsa-miR-143-3p hsa-miR-145-5p hsa-miR-146b-5p hsa-miR-155-5p hsa-miR-15a-5p hsa-miR-16-5p hsa-miR-17-5p hsa-miR-181b-5p hsa-miR-183-5p
hsa-miR-184 hsa-miR-185-5p hsa-miR-186-3p hsa-miR-186-5p hsa-miR-192-5p hsa-miR-193a-3p hsa-miR-193b-3p hsa-miR-196b-5p hsa-miR-19b-3p hsa-miR-205-5p hsa-miR-20a-5p hsa-miR-21-5p hsa-miR-215-5p hsa-miR-217-5p hsa-miR-221-3p hsa-miR-222-3p hsa-miR-23b-3p hsa-miR-24-3p hsa-miR-26a-5p hsa-miR-26b-5p hsa-miR-27a-3p hsa-miR-27b-3p hsa-miR-296-3p hsa-miR-30a-5p hsa-miR-30b-5p
hsa-miR-30c-5p hsa-miR-320a-3p hsa-miR-324-3p hsa-miR-326 hsa-miR-331-3p hsa-miR-335-5p hsa-miR-346 hsa-miR-34a-5p hsa-miR-375-3p hsa-miR-378a-5p hsa-miR-421 hsa-miR-423-3p hsa-miR-449c-5p hsa-miR-455-3p hsa-miR-484 hsa-miR-503-5p hsa-miR-590-3p hsa-miR-615-3p hsa-miR-625-5p hsa-miR-671-5p hsa-miR-7-5p hsa-miR-744-5p hsa-miR-760 hsa-miR-769-5p hsa-miR-877-3p
hsa-miR-92a-1-5p hsa-miR-92a-3p hsa-miR-93-5p hsa-miR-99a-5p hsa-miR-99b-5p

microRNA set: GO0016787 hydrolase activity
